Organism: Candida tropicalis MYA-3404
Source: Gene Ontology annotations
Aspect: biological process
Evidence codes: IEA electronic annotation

Genes annotated directly (3):
- GSH2 (glutathione synthase): acts upstream of or within, IEA
- GCS1 (glutamate--cysteine ligase): acts upstream of or within, IEA
- PRO2 (glutamate-5-semialdehyde dehydrogenase): acts upstream of or within, IEA

GO term: detoxification of cadmium ion
Any process that reduces or removes the toxicity of cadmium ion. These may include transport of cadmium away from sensitive areas and to compartments or complexes whose purpose is sequestration of cadmium ion.
Identifier: GO:0071585
Parent terms: is a detoxification of inorganic compound; part of stress response to cadmium ion
